# FOXR1

Organism: Homo sapiens
Source: Enrichr library BioPlex 2017
Set type: proteins that physically interact with the named protein or belong to its complex
Resource: http://bioplex.hms.harvard.edu/

Genes (16):
BRD8, MBTD1, YEATS4, EP400, EPC1, SULT1A1, VPS72, TRRAP, MRGBP, KAT5, ING3, MORF4L1, DMAP1, EPC2, MYC, MEAF6
